carbohydrate kinase activity
Xenopus laevis, Gene Ontology annotations

Catalysis of the transfer of a phosphate group, usually from ATP, to a carbohydrate substrate molecule.

Identifier: GO:0019200
Parent terms: is a kinase activity
Child terms with annotated genes: galactokinase activity (2); hexokinase activity (6); ketohexokinase activity (1); ribokinase activity (1); D-xylulokinase activity (1); phosphofructokinase activity (10); N-acylmannosamine kinase activity (2); N-acetylgalactosamine kinase activity (1); N-acetylglucosamine kinase activity (1)
Aspect: molecular function
Evidence codes: IEA electronic annotation

Genes annotated directly (1):
- pomk.L (protein-O-mannose kinase L homeolog): enables, IEA

Further genes annotated to more specific terms (24):
- galk1.L (galactokinase 1 L homeolog)
- galk2.L (galactokinase 2 L homeolog)
- gck.L (glucokinase (hexokinase 4) L homeolog)
- gne.L (glucosamine (UDP-N-acetyl)-2-epimerase/N-acetylmannosamine kinase L homeolog)
- gne.S (glucosamine (UDP-N-acetyl)-2-epimerase/N-acetylmannosamine kinase S homeolog)
- hk1.L (hexokinase 1 L homeolog)
- hk3.L (hexokinase 3 L homeolog)
- hk3.S (hexokinase 3 S homeolog)
- hkdc1.L (hexokinase domain containing 1 L homeolog)
- hkdc1.S (hexokinase domain containing 1 S homeolog)
- khk.S (ketohexokinase S homeolog)
- nagk.L (N-acetylglucosamine kinase L homeolog)
- pfkfb1.S (6-phosphofructo-2-kinase/fructose-2,6-biphosphatase 1 S homeolog)
- pfkfb2.L (6-phosphofructo-2-kinase/fructose-2,6-biphosphatase 2 L homeolog)
- pfkfb3.L (6-phosphofructo-2-kinase/fructose-2,6-biphosphatase 3 L homeolog)
- pfkfb3.S (6-phosphofructo-2-kinase/fructose-2,6-biphosphatase 3 S homeolog)
- pfkfb4.L (6-phosphofructo-2-kinase/fructose-2,6-biphosphatase 4 L homeolog)
- pfkfb4.S (6-phosphofructo-2-kinase/fructose-2,6-biphosphatase 4 S homeolog)
- pfkm.L (phosphofructokinase, muscle L homeolog)
- pfkm.S (phosphofructokinase, muscle S homeolog)
- pfkp.L (phosphofructokinase, platelet L homeolog)
- pfkp.S (phosphofructokinase, platelet S homeolog)
- rbks.L (ribokinase L homeolog)
- xylb.L (xylulokinase homolog (H. influenzae) L homeolog)
